regulation of photoperiodism, flowering
Arabidopsis thaliana, Gene Ontology annotations

Any process that modulates the frequency, rate or extent of photoperiodism, flowering.

Identifier: GO:2000028
Synonyms: regulation of photoperiodic control of flowering time; regulation of photoperiodic control of inflorescence development; regulation of response to day length, flowering; regulation of response to night length, flowering; regulation of response to photoperiod, flowering
Parent terms: is a regulation of response to stimulus
Regulates: regulates photoperiodism, flowering
Child terms with annotated genes: regulation of long-day photoperiodism, flowering (34); regulation of short-day photoperiodism, flowering (14)
Aspect: biological process
Evidence codes: IBA biological aspect of ancestor; IDA direct assay; IEA electronic annotation; IGI genetic interaction; IMP mutant phenotype

Genes annotated directly (69):
- AHL20 (AT-hook motif nuclear-localized protein 20): acts upstream of or within, IMP PMID:33308168
- AT1G03457 (RNA-binding (RRM/RBD/RNP motifs) family protein): involved in, IMP PMID:23437850; IEA
- AT1G20670 (DNA-binding bromodomain-containing protein): acts upstream of or within, IMP PMID:34327319
- AT1G26220 (Acyl-CoA N-acyltransferases (NAT) superfamily protein): involved in, IMP PMID:31698875
- AT1G55660 (FBD, F-box and Leucine Rich Repeat domains containing protein): acts upstream of or within, IMP PMID:28608936
- AT1G76380 (DNA-binding bromodomain-containing protein): acts upstream of or within, IMP PMID:34327319
- AT2G02570 (nucleic acid binding/RNA binding protein): acts upstream of or within, IGI with FLC PMID:40744648
- AT2G22370 (mediator of RNA polymerase II transcription subunit): involved in, IMP PMID:24451981
- AT2G23070 (Protein kinase superfamily protein): involved in, IMP PMID:26883224
- AT3G02890 (RING/FYVE/PHD zinc finger superfamily protein): acts upstream of or within negative effect, IMP PMID:33277495
- AT3G09670 (Tudor/PWWP/MBT superfamily protein): involved in, IMP PMID:29314758; IBA
- AT3G12130 (KH domain-containing protein / zinc finger (CCCH type) family protein): acts upstream of or within, IGI with AT5G06770 PMID:29076025
- AT3G24870 (Helicase/SANT-associated, DNA binding protein): acts upstream of or within, IMP PMID:25849764
- AT3G45880 (2-oxoglutarate (2OG) and Fe(II)-dependent oxygenase superfamily protein): involved in, IMP PMID:25267112
- AT3G47020 (F-box and associated interaction domains-containing protein): acts upstream of, IMP PMID:30778176
- AT3G53310 (AP2/B3-like transcriptional factor family protein): acts upstream of or within, IMP PMID:32391591
- AT4G00990 (Transcription factor jumonji (jmjC) domain-containing protein): acts upstream of or within, IMP PMID:28650521
- AT4G11560 (bromo-adjacent homology (BAH) domain-containing protein): acts upstream of or within negative effect, IMP PMID:33277495; IMP PMID:33433058
- AT4G33980 (uncharacterized protein): involved in, IMP PMID:27837007; IBA
- AT4G37900 (hypothetical protein (duplicated DUF1399)): acts upstream of or within, IMP PMID:25653657
- AT5G06770 (KH domain-containing protein / zinc finger (CCCH type) family protein): acts upstream of or within, IGI with AT3G12130 PMID:29076025
- AT5G16680 (RING/FYVE/PHD zinc finger superfamily protein): acts upstream of or within negative effect, IMP PMID:33277495
- AT5G27650 (Tudor/PWWP/MBT superfamily protein): involved in, IMP PMID:29314758; IEA
- AT5G40340 (Tudor/PWWP/MBT superfamily protein): involved in, IMP PMID:29314758; IEA
- AT5G52660 (Homeodomain-like superfamily protein): involved in, IMP PMID:38481435
- AT5G54930 (AT hook motif-containing protein): acts upstream of or within, IMP PMID:25202318
- AT5G55040 (DNA-binding bromodomain-containing protein): acts upstream of or within, IMP PMID:34327319
- B160 (protein B160): acts upstream of or within positive effect, IMP PMID:33604650
- BZIP27 (basic region/leucine zipper motif 27): involved in, IMP PMID:23543784
- CGA1 (cytokinin-responsive gata factor 1): involved in, IMP PMID:20844019; IMP PMID:22102866
- COR27 (cold regulated protein 27): involved in, IMP PMID:27837007; IBA
- CPL2 (carboxyl-terminal domain (ctd) phosphatase-like 2): acts upstream of or within, IGI with CPL3 PMID:35112651 | acts upstream of or within negative effect, IMP PMID:33277495
- CPL3: acts upstream of or within, IGI with CPL2 PMID:35112651
- CRY2 (cryptochrome 2): involved in, IDA PMID:21514160
- DRT111 (D111/G-patch domain-containing protein): involved in, IMP PMID:28760995
- EBS (PHD finger family protein / bromo-adjacent homology (BAH) domain-containing protein): involved in, IMP PMID:25281686; IEA
- ELF5 (proline-rich family protein): involved in, IMP PMID:15125772
- FBH1 (basic helix-loop-helix (bHLH) DNA-binding superfamily protein): acts upstream of or within, IMP PMID:22334645
- FBH2 (basic helix-loop-helix (bHLH) DNA-binding superfamily protein): acts upstream of or within, IMP PMID:22334645
- FBH3 (basic helix-loop-helix (bHLH) DNA-binding superfamily protein): acts upstream of or within, IMP PMID:22334645
- FBH4 (basic helix-loop-helix (bHLH) DNA-binding superfamily protein): acts upstream of or within, IMP PMID:22334645 | involved in, IMP PMID:33963081
- FD (Basic-leucine zipper (bZIP) transcription factor family protein): involved in, IMP PMID:16099979
- FLC (K-box region and MADS-box transcription factor family protein): involved in, IMP PMID:25267112
- FLD (protein FLOWERING locus D-like protein): acts upstream of or within positive effect, IMP PMID:32392578
- FVE (Transducin family protein / WD-40 repeat family protein): acts upstream of or within positive effect, IMP PMID:32392578
- GAS41 (YEATS family protein): acts upstream of or within, IGI with TAF14 PMID:25849764
- GNC (GATA type zinc finger transcription factor family protein): involved in, IMP PMID:20844019; IMP PMID:22102866
- HAM1: involved in, IMP PMID:23273925
- JMJD5 (2-oxoglutarate (2OG) and Fe(II)-dependent oxygenase superfamily protein): involved in, IMP PMID:25267112
- LCL1 (LHY/CCA1-like 1): involved in, IMP PMID:38481435
- MAF3 (K-box region and MADS-box transcription factor family protein): involved in, IDA PMID:25339407
- MAF5 (K-box region/MADS-box transcription factor family protein): involved in, IGI with AGL6 PMID:21175890
- MMP (matrix metalloproteinase): involved in, IMP PMID:11726650
- OXS3 (oxidative stress 3): involved in, IMP PMID:31540691
- PCC1 (pathogen and circadian controlled 1): involved in, IMP PMID:19781011
- PELPK1 (hydroxyproline-rich glycoprotein family protein): involved in, IMP PMID:21559969
- PHYB (phytochrome B): acts upstream of or within, IMP PMID:26120968
- PRMT6 (protein arginine methyltransferase 6): involved in, IGI with NF-YC9, NF-YC3, NF-YC4
- PUB13 (plant U-box 13): involved in, IMP PMID:22383540; IEA
- RBP-DR1 (RNA-binding protein-defense related 1): involved in, IMP PMID:23437850; IEA
- REF6 (relative of early flowering 6): acts upstream of or within positive effect, IMP PMID:32392578 | involved in, IEA
- RFI2 (RING/U-box superfamily protein): involved in, IMP PMID:16384903; IMP PMID:16709197; IBA
- RVE8 (Homeodomain-like superfamily protein): involved in, IMP PMID:38481435
- SAG21 (senescence-associated gene 21): involved in, IMP PMID:21736589
- SGS3 (XS domain-containing protein / XS zinc finger domain-containing protein-like protein): acts upstream of, IMP PMID:30778176
- SHL1 (PHD finger family protein / bromo-adjacent homology (BAH) domain-containing protein): involved in, IMP PMID:25281686; IBA; IEA
- SKIP (chromatin protein family): acts upstream of or within, IMP PMID:28893254
- SPA1 (SPA (suppressor of phyA-105) protein family): acts upstream of or within, IMP PMID:16854975 | involved in, IDA PMID:21514160
- TAF14 (TBP-associated factor 14): acts upstream of or within, IGI with GAS41 PMID:25849764

Genes annotated directly: involved in, IEA (5):
AT3G21320, ELF6, GI, AT3G05430, ELF3

Genes annotated directly: involved in, IBA (6):
AT2G15260, AT4G13490, AT5G02950, CO, COL1, COL2

Further genes annotated to more specific terms (35):
AGL15, AGL16, AGL17, AGL18, AT1G02740, AT1G09730, AT1G21920, AT1G67580, AT1G69570, AT2G03500, AT4G00315, AT4G04260, AT4G37280, AT5G14530, AT5G23280, AT5G40490, AT5G46910, BBX10, CAK4, CLF, COL9, CRF12, DNF, JMJ14, LATE,
LSU4, MYB56, NF-YC4, PEP, SFR6, SHW1, TIL1, VEL1, VOZ1, VOZ2
